Organism: Homo sapiens
Source: Harmonizome dataset ENCODE Transcription Factor Binding Site Profiles
Set type: transcription factor binding site profile
Association: gene-transcription factor binding site profile associations by binding of transcription factor near transcription start site of gene in cell line
Measurement: transcription factor DNA-binding by ChIP-seq

Genes (2163):
ARL5A, WASHC3, CMTM7, ATXN1, ATP6V1H, ABCA7, ACBD5, CNPY2, COIL, C16orf46, CFAP36, CEP85L, ARFRP1, ABLIM3, DCAF7, AADAT, CD83, CEP170B, DIABLO, CBX5, DDX56, DNAJB11, CDC25C, BSN, ADIPOR1,
ATF7IP, DCUN1D1, SPMIP4, ADCK5, ATG101, CABIN1, DHRS7B, ATP6V1F, ACTG2, ALDH9A1, DIAPH1, CBS, HDIP1, CRKL, CCNF, DLST, CEP95, CCDC126, SPACA9, APTX, ABHD13, CCDC137, SPRING1, CISD1, CAV1,
AXIN1, CDKL3, ARFGAP1, DNAJB12, CCS, MAPDA, CHCHD2, ATP5MC3, C5orf34, ASPH, ADAM19, DGKD, EOLA2, BCKDHB, ARL2-SNX15, ADRM1, CENPF, CFDP1, DEPDC7, CCDC50, AFF4, BCL2, CNIH2, COASY, ARMCX5,
CHST11, CAPZA1, C15orf61, ATG16L1, FAM174C, RPP38-DT, ABCE1, AP3M1, ACO2, CCT7, ABCA11P, ARPC3, COX7A2, ARPIN, MAIP1, DCTN4, DCPH1, ASPSCR1, CCP110, CPD, CORO7, DNAJA3, ATP11A, CUL1, CPNE1,
CHAC1, TRMO, ACAD11, COG2, AMIGO3, ACTR3, DDX1, DNAH6, BTRC, GPAT4, ADSS2, ATP10A, DAB2IP, CBR1, CDK12, CHST7, CLCN5, ALYREF, UTP25, ARFGEF1, CPEB3, ANKH, DDX54, CCT2, ARMCX1,
DAD1, CASK, CDKN3, CUTC, CSF3, DCTN6, CCDC97, CREBRF, CAPZB, AP4B1, APLP2, CCDC51, DDX27, CASS4, C8orf76, APBB2, ARL9, AMPD2, DDX21, ZNF22-AS1, ACOT9, CDIN1, ADARB1, ASCC3, ABCD3,
ANXA7, AAAS, ASTE1, MISO1, AP2M1, CHIC1, BZW2, ACBD3, HROB, AKAP17A, CRTC3, CCDC157, CLUH, ABCC1, TWNK, DHX34, CSTF1, BASP1, DIP2C, COX18, ARMCX2, NAXE, ATP7A, ANXA2R, APEX2,
ACADM, CCT6A2P, CHURC1-FNTB, CWF19L1, AHR, CXCL3, ARID1A, ARL4A, GSDME, DAPK3, DCUN1D4, DNAH14, CFAP53, CDYL2, ARPC1B, COMMD4, AGO4, DBNDD2, BICC1, DNAJC1, C1orf50, ACOT8, DMAC2L, ARL6IP1, BBS12,
CTDSP2, ACD, CDC26, ABRACL, DKK3, BRD3, ADORA2B, ALPK1, CCSAP, CATSPERE, ALS2, ANKHD1, AP3D1, ANKRD26, ARHGEF12, AVPI1, CYB5D2, AHCYL2, CMTM6, ARHGAP31, DNAJB2, CUEDC2, CDC42EP3, ALDH16A1, APIP,
ATAD1, APCDD1L, ANKRD18B, DECR1, BMP1, AVEN, DGCR6, VMA22, DHX36, CAMTA1, ANKRD34A, KICS2, APOBEC3B, DDX18, APBA3, CBL, CADM1, CDO1, NOPCHAP1, ARFIP2, BBOF1, CLTCL1, C9orf43, CTDSPL, AIDA,
DNAI1, APOBEC3F, CCDC83, LIAT1, DENND5B, CNOT10, CNOT11, BTG3, CCDC15, COL20A1, COPS3, SGF29, DENND4B, ARL15, CIRBP-AS1, ANKRD16, CLK4, ATP5F1C, C14orf39, BEND6, AIMP1, ATP5PO, ANAPC15, DNAAF19, LINC02913,
C3orf52, CLDN12, CDCA5, CPNE3, ARHGEF11, CHTF18, CLK2, ACOT7, C2CD5, CDCA2, ANKRD36, DDX24, CLDND1, ACAT1, C1RL-AS1, CALCOCO2, PIERCE1, DHRS11, CIAPIN1, CNOT2, ATP2A2, ABHD17C, CTNNA1, AP3M2, CANX,
DDX17, BARD1, ATF7, CAPN15, BCL7B, DHX40, BAIAP2, CEP78, CHST3, ADM, CREBL2, ARL4C, C17orf100, DKK1, C1orf216, DDX52, CCNB1, CAT, ATRN, ATG5, C18orf54, CALU, ADAMTS5, DHTKD1, CYREN,
ARPC4-TTLL3, CENPS, CYP4V2, COX4I1, CACUL1, EOLA1, ASS1, DAP3, ARID2, C18ORF21, AFAP1, FMC1, CFAP20DC, BCL2L2-PABPN1, AGPS, CCDC78, CELSR3, C2CD3, CFAP20, CNIH1, CENPS-CORT, ATRAID, AURKA, BBS2, CREB3L1,
C1orf52, CMPK1, ARPIN-AP3S2, ARIH2OS, COX6C, ARHGAP26, DAZAP2, ABHD12, CCBE1, CDC14A, CCND3, ARHGEF40, AZI2, CAST, APPBP2, BMAL2, ATP9B, CRYZL1, COG6, CNDP2, ALDH18A1, CRTC2, CREBBP, CDK7, ATXN1L,
CHST14, ASNS, GOLM2, CLINT1, DDX23, CMIP, ARPC1A, COPZ2, DHRS12, ACBD6, ATP6V1E1, AKIRIN2, CHKA, CDAN1, DEMA1, CTC1, ARPP19, CYTH3, ANKRA2, C11orf71, APRT, CRACR2B, CCL2, ARL14EP, HDHD5-AS1,
ADNP2, ATG14, CDK9, CALM1, DLEU2, ALDH3A2, AMIGO2, CDPF1, NCBP3, ADH5, DCAF17, CENPH, C6orf52, DCLK2, AGBL3, CLDN1, C8orf58, B4GALT1, CKAP2L, CABLES2, ATXN7, DDHD1, CDKN2AIP, DIS3L2, DDOST,
AASS, DBN1, ABAT, COL4A2, CT62, ALKBH4, BROX, CES2, BCL2L2, CCT5, COL12A1, ANLN, CCDC7, ATP5PD, ALG9, ADAMTS12, CZIB, CYBRD1, C14orf132, ANKRD9, ASL, CD44, CD164, ATP6V1A, ATP6AP1,
COPG2, COL15A1, CEP152, APOBEC3C, CDK10, AKR1A1, BCL2L11, COG1, DGCR8, APH1A, BRI3, BAG3, STMP1, AHNAK2, B3GNT9, COMMD3, ANGEL2, CDH2, CTTNBP2NL, CRY1, DLL4, BBS4, ADRB2, CCNB2, C21orf58,
ATE1, ATG2B, ANKRD40, S1PR3, AGAP3, ARL4D, DNAJC15, CNOT6, CERS2, DCAF16, CRIM1, CIZ1, BRAF, ASF1B, PHAF1, ATOX1, AGAP11, ARHGEF10, CHD9, AGL, ARF3, COPB2, CTNS, C20orf144, ACOT13,
CCDC150, CTBP1, ASH2L, ARL8B, DBR1, DKFZP434A062, APOO, BLCAP, CSGALNACT2, AKT2, CYSRT1, AGFG2, C2orf69, BLOC1S3, CALM3, ACTR3B, DIP2A, CLASP1, CBFA2T2, ZNG1B, COTL1, AKAP8, ARL6IP4, CTDSP1, AURKB,
CEP85, ARMC9, BCDIN3D, CYSTM1, CHPF2, ATL3, BLOC1S5, AKAP12, CTSL, DNAJC10, DCAF6, COPS7A, DLX1, BBC3, AGPAT2, CRCP, CXCL16, C1orf122, C9, ALDH4A1, CREB3L2, AP2A2, DIAPH3, BNC1, ADAMTS7,
ACOX3, AKAP9, ABCG2, CORO2B, DAZAP1, CKLF, DMTF1, CCDC92, CMC4, AREL1, DLD, COL6A1, CCDC28A, CCM2, CARHSP1, DCP1B, DDX5, CD99L2, BNIP3L, BIN3, AIMP2, CAPN1, ARL16, ARSD, AKIRIN1,
DDX6, BORCS7, DCXR, ATP6V1G2, B9D2, CCZ1, ADPRM, CFAP210, COG4, YJU2, ARID3B, CNOT4, RTRAF, CCNG1, ACAA2, CSPG4, ARAF, CDC42SE1, CLMB, WDCP, DIRC3, CEP126, ARSB, CCDC40, NOCT,
CLIC4, CDK2AP2, CFL1, ANAPC5, DCLRE1C, CCDC142, BTF3L4, ARMC6, CLBA1, TMEM267, C3orf38, ATG2A, ANKRD53, DAAM2, CTDP1, DDX42, CDH24, CCDC138, ARFGAP2, ASB13, COPS8, ANAPC10, BRWD1-AS1, ATG4D, CHCHD1,
COX14, CKAP2, COX5B, LINC02872, ARSJ, CCDC107, YJU2B, AGRN, DKC1, DLGAP5, DDB2, ANP32B, DAW1, BRWD1, ATG4B, B4GALT4, CRNDE, CLU, C19orf12, CEP250, COQ3, ARHGEF25, ARK2N, COQ10B, AKTIP,
CEP192, RMC1, ANXA5, DNAI7, CNKSR3, CYFIP1, CTSA, CLPTM1, MCUB, C14orf119, CRYM, BKGD, DNAJB6, CCDC148, COX19, ALKBH2, AIRIM, BORCS7-ASMT, DCTD, CFL2, CHMP5, ATG4A, COX17, BDH2, ADNP,
ANXA1, CXCL8, ATP5MF, ATXN2, ADAR, LINC02693, DGKA, CEP135, B3GNT2, ACTR2, CCNI, DCAF13, DHRS4, BIRC6, ATP5MC1, CD81, COPS6, CENPK, BTBD7, ADGRA2, ARAP1, AFAP1L1, SVBP, ADSS1, CIB1,
B4GALT3, BAG1, CYB5D1, BUB3, CCDC127, RUSF1, CWC25, COMTD1, COQ6, ARRDC4, ARNT, CDK4, ATG13, CYLD, C1GALT1, DGKI, CLIP4, ATP1B1, ADAMTS9, DNAAF2, ARHGEF2, DHRS1, BANP, ATP6V0D1, CDK16,
CETN3, RIGI, ANKRD39, DET1, DHX15, ACAP3, CDK5RAP3, APBB3, DACT1, CARNMT1, ATXN3, CSNK1G3, SLIRP-OT1, BBIP1, CD55, CDK17, FIRRM, CIART, DDB1, CCDC9B, ASIC3, CTIF, CCDC112, ALG6, AKAP8L,
ANXA6, CCDC88A, DAAM1, AKAP10, DARS2, CHAC2, DEDD2, CCNJL, ARMC12, CCDC71, CPA4, AMZ2, CNTD1, CDC25B, C4orf46, CHUK, CEBPA, CHMP1A, ANKRD54, ACP2, CBR3, AK2, RIOX1, ACBD4, ABCD4,
AATF, CD47, ACVR1, ABHD2, AANAT, CEP15, CEP120, CPT1C, COPS2, CTCF, CDCA8, ATP5MG, BTBD2, CD46, BACC1, AARSD1, CD151, CARD10, CHORDC1, CYB5R5, ANAPC13, CTSB, CIB2, DGAT1, COQ8B,
ANKS3, BTBD10, AK8, ANAPC7, CNIH4, ASAP1, C18orf32, BRAT1, ARHGEF18, C22orf39, AVL9, ATP6V0E2, CYP46A1, ANKRD50, ATXN10, ARHGAP21, CRLS1, ATP5PF, CHRAC1, CDNF, ABCD1, CSNK1D, CD109, CPEB4, AGO3,
CNOT8, AP3S2, BOP1, CAMK1, AMACR, NAXD, ANKRD42, ALDH3B1, CTNNAL1, BCAP29, BTBD9, ACCS, BET1, CDH13, ASB16-AS1, BAZ1B, CBY1, ARHGEF10L, DENND4A, ATP6V0A2, CMTR2, CD99P1, CENPU, COMMD7, CCDC47,
CD68, CACNA2D1, DHFR, AMER1, COL8A2, COQ4, ARPC4, AGTPBP1, CEP57L1, DHRS4-AS1, CHURC1, GON7, ARHGAP11A, DNAJB4, DBI, CHD2, CPAP, DDX39A, ABL1, ARHGAP4, ATP6V0A1, CHTF8, CASD1, DHX57, DGKE,
ADAT2, BHLHE41, ACLY, CPEB2, CDKN2A, CDK8, MTRFR, ARRDC2, ANP32E, CAPN10, CPSF2, BOD1, DMWD, MTRES1, CSNK2A1, PKD1L1-AS1, CIMIP6, BRIX1, BOK, SNHG32, ADIPOR2, CACYBP, DNAJA1, AGPAT3, BTN2A2,
CCDC85C, AIP, FREY1, ANKS1A, ILRUN, CTU2, CLASP2, COL5A1, CKAP4, ANKZF1, BLOC1S5-TXNDC5, ADAM32, CNOT7, CNNM2, BAMBI, MRNIP, CNTROB, CAMK1D, CDKN2C, CFAP298, BRCA1, CRK, DDX3X, ANKRD13A, DCK,
AFF1, DCAF12, CTBP2, ACSF3, DESI2, ABCB7, DCAF4, C4orf36, ASB3, CYB561D2, ATP10D, DMXL1, CDK2, AIFM1, BEST1, ARHGAP29, CCDC171, DDX31, BRF1, COL6A4P1, CREB3L4, DHX38, ARL6IP6, CAV2, CTRB2,
COL18A1, ADAMTS14, CLSTN1, COMMD10, CTBS, ARMCX6, C1S, DDX46, BCKDK, ACACA, ARHGEF17, CHRM2, ACP1, CSE1L, CBX1, BSN-DT, COQ9, CYB5R3, ARF6, CLTC, ACER3, CACTIN, CAMK2G, BCAR3, CSAD,
ATOH8, CREB3, CCNL1, ATG7, CHCHD5, BCL3, COG5, CCDC110, ARMCX5-GPRASP2, ATP6V0B, CTSV, CCNDBP1, BRD9, CERS5, ATP6AP2, DEXI, CLCF1, DORIP1, BOK-AS1, AKR1E2, COPRS, ANXA11, DLG4, ADAMTS9-AS2, CDCA7L,
CPSF6, ARL5B, AP3B1, CCAR2, C2orf42, CRLF3, INTS15, CCDC93, AP4S1, METTL26, BCL7C, CAND1, ACOX1, ASXL2, ATP9A, CTHRC1, CLDN16, CTSC, CDK11A, CHEK2, CCDC102A, ALDH7A1, DCP2, ATF2, DHX37,
ASXL1, BLMH, CENPP, ASMTL-AS1, BORCS6, ABCB6, COX7A2L, ABHD18, COPB1, ASB5, CEP19, CPE, AAR2, B3GALT4, CYP2U1, CCT6A3P, CROT, BMERB1, CAAP1, BTD, FAM241A, SMIM29, COG3, APC, ADAM12,
CLASRP, DCP1A, SLF1, CIRBP, ATAD2B, ANTXR1, ATM, PRMT2IP, AHCY, ABCA1, ARMC2, COX7B, ALDH6A1, AARS2, DIPK2A, RLIG1, EPCIP-AS1, COA3, DNAJA2, ANKRD17, CLSPN, DHX8, CEP170, ABCC4, DENND1A,
CNP, CBARP, AFAP1-AS1, UTP4, AAMDC, DBT, C1orf53, ABHD3, CD63, DCPS, ARPC2, SNHG28, BTBD1, CELF4, DNAJC11, ALG5, CYB561A3, ABCA15P, CRYAB, COX10, CNPY3, CSTF3, CCT6A, CUL3, ADAT1,
CLMP, CLP1, CASP2, BYSL, CLCN6, DISP1, CASC2, AQR, BAX, CYB5R4, CLCC1, ATL1, BDNF, CERK, ARID4A, CPTP, ATAD3B, BUD13, ANG, BANF1, SLC49A4, ARID3A, CNST, CCDC117, CCDC90B,
APLF, ACTR1B, DICER1-AS1, ACTL6A, PEX39, C2CD2, CDKAL1, ATRIP, DHDDS, COL5A3, ALG11, DNAJB14, CAMK2N1, FAAP100, ASAH2B, C1orf198, CLPX, VSIR, ATP6V1G1, BAHCC1, CDK13, BIVM, CCNT2, CEP164, CISH,
CDADC1, C1orf35, ANO10, CWC15, ARID1B, DKKL1, AUH, CIRSR, DIMT1, COA1, ABCF3, CTF1, CCNB1IP1, AGTRAP, CPLANE1, ARC, RAB5IF, MOSMO, FSAF1, ADRA1B, AGPAT5, BPTF, CNTLN, COQ7, BZW1,
ARID5A, ZNG1C, CYP1B1, ARAP3, ADHFE1, DIP2B, BID, DHRS7, ATF5, DCTN3, CCNJ, ADAM10, CDIP1, ARHGAP10, C10orf88, BLOC1S6, KYAT3, ANGPTL4, KYAT1, CASP7, CAB39L, CACFD1, BCAS2, C8orf82, ATP8B2,
ASCC1, DCAKD, ALDOC, DEPP1, BMPR1A, C11orf24, ARF1, BAZ2B, APOOL, CINP, AMDHD2, CRELD2, CCDC22, RTL10, CDC45, CLK1, ADISSP, ARHGAP23, DCBLD2, SPINDOC, ANKRD36B, CTTN, CCDC174, COA4, CCDC71L,
TEDC1, AMZ2P1, CUL5, C22orf23, HAPSTR1, CCDC66, ACTB, ANKMY1, ARHGAP5, COL3A1, AZIN2, CARINH, ATP1A1, ALKBH7, CST3, TMEM250, AMMECR1L, ASAP2, AXL, COL27A1, ARGLU1, CCDC134, DIRAS1, CAPN7, BIN1,
ADAMTS2, BAALC-AS2, AKR7A2, CD276, COL7A1, C1orf74, BTBD18, DHPS, CORO2A, CSTF2T, CERCAM, CDK5, DDI2, CEP72, ANAPC4, COMMD1, DERA, CASP9, ABCC10, DDR2, ASNSD1, CAMTA2, CRYBB2P1, CCDC43, CHD6,
AMD1, B3GALT6, AQP6, ABCB8, CPED1, CELF1, ARFIP1, CCDC85B, C19orf25, CEMIP, AIG1, ADGRL2, CREM, COX15, CSNK1G2, ALKBH5, AFMID, DACH2, CMC1, BAG5, CCDC25, BAG2, BNIP1, DENND5A, BFSP1,
ALKBH1, AMOTL1, RMP64, ATG3, ATP8B1, CTDNEP1, SAMTOR, ACVR2A, MIR4453HG, CENPN, DHX30, AGPAT1, PCOTH, DCAF11, ADCY9, CAPZA2, CRAT, DBP, BAP1, ATP5F1D, ARIH1, COG7, COX20, C11orf68, C6orf132,
CEP55, AK1, DEGS1, ALMS1, C6orf89, CHMP4B, CETN4P, ANAPC1, DNAJC14, AARS1, MIX23, BTN3A1, CAPN5, BST1, CYP51A1, ADAM9, CTPS2, CENPL, CDC27, CUL7, AZIN1, CA5BP1, DHFR2, APEH, BRK1,
C9orf85, CHERP, CPSF7, ARL3, CRYZ, BCLAF1, DEPDC5, DNAJC16, BRMS1L, CMTR1, AKR1B1, CCN1, ADAMTS4, ADAM15, CPSF4, AHDC1, AP2S1, AIFM2, AHSA1, CDKN1C, TSLIG2, AEN, CNRIP1, ATP5IF1, CDC7,
DALRD3, CACNA1C, ATG10, DICER1, SPOUT1, CCDC32, COX6A1, CIMIP5, CCNE2, CDC40, ACSL1, BAD, DHRSX, DCBLD1, ARG2, ARNT2, CEP57, ACTN4, CHIC2, ADPRS, PJVK, BNC2, DLC1, B4GALT2, DLG5,
DCLRE1B, CDC42BPA, CREB1, BDNF-AS, C2orf68, CDC34, BMS1P4, CLCN3, CCNA2, CGGBP1, ACSS2, COQ10A, CCT8, CHCHD3, CIPC, BCL2L13, CTDSPL2, IFT38, BIRC2, CYP27B1, COMT, BICD2, CGRRF1, BBLN, CFAP119,
CAPN2, NDUFAF8, AGBL5, DBIL5P, CTR9, COX8A, ALG8, CCDC167, AGGF1, CUX1, CCNG2, CITED4, ADAM17, CALR, ATP5MF-PTCD1, DNAAF8, CYTH2, ALAD, ANKRD13C, ANGPTL2, ALG1, AKR1C1, APAF1, BOLA3, C12orf60,
CRY2, DDX28, ARMH1, CDKN2B, CAMSAP1, B3GLCT, ALG3, ANKRD37, DENND2C, C12orf57, BTBD19, CRIPT, CDC25A, ARIH2, ACTRT3, ATAD2, CARF, CHD1L, CUL9, CDK1, ACADVL, CCDC102B, ASPHD1, DDX49, CUL2,
TRAPPC14, D2HGDH, DLX2, CCNK, CDH11, CHSY1, DGKH, DENND1B, ARMC1, STEEP1, ATXN7L2, ASAH1, TMEM268, CCDC87, C9orf163, C2orf76, CCDC136, C6orf62, DMAC2, CDT1, ATP5F1A, CUTA, ATG12, CTH, CAMLG,
BPGM, CAGE1, CTNND1, CSRP2, API5, CD58, BSDC1, ACAA1, BNIP2, LINC03042, ARMCX4, BMP2K, ALG10B, BRWD3, ACTN1, CLNS1A, AOPEP, BCL10, CAP2, AAK1, ATAD3A, CAPRIN1, DDX20, AP1AR, CHST12,
DDHD2, BIRC3, COG8, ATP7B, LINC02875, UQCC6, COMMD3-BMI1, AP1G1, CDC42SE2, ADI1, BTF3, C1orf220, BAG4, COPS5, ATP2B4, ACAD10, BCL2L1, C5orf15, CFAP57, ATP11B, ARMCX3, DERL1, ABHD5, COL4A1, CSRNP2,
ARL8A, ATP6V0C, CCT3, BBS7, CCDC186, AP1S2, BMPER, APOL2, INTS11, CDC37, BMS1, ASAP3, AKT1S1, AFTPH, CCSER2, AKT1, BFAR, ADPGK, CSTB, CFLAR-AS1, CNOT3, DCAF10, CKAP5, CEP76, BTBD3,
CDKN1B, ANKRD49, DGUOK, ATP5MC2, BMAL1, CCNT1, ABHD4, AHSA2P, DHCR24, C9orf78, CLCN2, BRD7, ATF6B, CAMK2D, CYB5R1, ASH1L, ADK, ATF1, CTNNB1, DAG1, DECR2, ACAT2, CCDC14, ANKIB1, DHX29,
AK3, CENPT, ACAD9, BACE2, XTBD1, DHODH, SHLD1, C8G, ARID4B, B3GALNT2, BAALC, BDKRB2, DNAAF9, DDIT4, CLTA, BAIAP3, CMC2, CCT4, ADAMTS6, CASP3, ANKS6, CNOT6L, CDC23, CPSF1, DDX50,
ABI2, ASF1A, DIDO1, COMMD6, CHD8, ARHGAP12, CFAP263, CXXC5, DEDD, CNN3, ARL13B, CCDC82, ATG9A, APH1B, AEBP2, CYC1, CDC5L, CEP44, COX5A, ATMIN, CLTB, ARHGAP19-SLIT1, C17orf58, CPT2, APEX1,
BTAF1, AK7, ARRDC3, B4GALT7, ARPC5, INTS13, COL16A1, CCDC9, CTSZ, BPHL, DDX51, CCNC, ANPEP, CCDC57, BOD1L1, CERT1, C15orf40, BAZ2A, CCNL2, CSF1, DENND6B, CLOCK, CBFB, ACYP2, ANKMY2,
CTBP1-DT, AASDH, ACTR8, ANKRD13D, CATSPER2P1, CD2BP2, ABTB1, DDX60L, DAP, ATXN7L1, BEX4, ATP6V1D, ARHGEF39, DDX11L2, C3orf18, BRCC3, CCDC28B, CABYR, AGFG1, CARS1, CDK2AP1, ALG2, AHCTF1, ARHGAP19, CPSF3,
ANKRD11, DNAJC13, ATP5ME, DNAH7, C1GALT1C1, ASB1, GPAT3, C1orf21, CCDC18, ATOH7, ARL2BP, CWC27, COA5, CKB, AUNIP, DEPDC1B, CCAR1, CHEK1, DLG1, PRXL2C, ANTXR2, AKAP13, BUB1, DGCR6L, CIDECP1,
DDX47, BORA, CEP83, BECN1, DDX55, ACSL4, DAGLB, AK9, ALG12, CFL1P1, CNBP, CDC42EP4, ACIN1, DHRS3, CC2D1B, CHST10, ANO6, ARHGAP5-AS1, C9orf72, CKS1B, CMTM3, ACAP2, BOLA3-DT, C5orf24, BCAP31,
COL5A2, ACTR1A, CLN8, CEP350, CXorf38, DDIAS, AUP1, CYBC1, ANAPC2, ADD3, BLZF1, CAP1, DGKQ, CD2AP, DENND6A, CLN6, CARS2, CANT1, ODR4, ABT1, RNF32-DT, AP4E1, CRYL1, C16orf95, CYTH1,
CSNK2A2, TOP6BL, AP5M1, COPG1, AAMP, CBX3, AP5S1, CENATAC, ATG16L2, DLEU1, BRIP1, CAD, DBNL, DHX35, CTPS1, CEP41, CD274, TCIM, ARHGAP11B, ARPC5L, ADGRF3, CEBPG, ABCC5, C1orf174, CENPA,
YWHAH-AS1, CASP8AP2, C1RL, CBLB, CDV3, ARRDC1-AS1, CDKN2B-AS1, CDKL5, ANAPC11, C8orf44-SGK3, CHPF, CRIP2, SELENOH, ARFGAP3, CDC42EP1, ABHD11, CDCA3, ACTR10, B4GALNT4, CD82, BLM, APP, ARHGAP17, EMSY, DCAF8,
ACTA2, ARL10, CLDN11, ATP1B3, BCCIP, COPS4, C3orf62, AACS, DAB2, ADAMTSL5, BOLA1, BGN, CCDC121, AP2B1, CDC42EP2, ABHD17B, ATXN7L3, ANKRD12, ADD1, DEPDC4, CKLF-CMTM1, CA12, BICDL2, ASCC2, CCDC61,
C1D, CDK11B, BET1L, CSNK1A1, ANKHD1-EIF4EBP3, APPL1, CETN2, DARS1, GATD3, C9orf40, CNNM4, INTS6L, C11orf65, ALDOA, BAZ1A, CSGALNACT1, AHNAK, COA6, ATP6V0CP3, CSDE1, ANXA4, DIS3, CLIP2, ADA, COPA,
APPL2, COQ5, CCDC80, ABHD17A, CABLES1, AXDND1, APOM, CDK19, CAPRIN2, ATRX, ABI1, CCDC59, C19orf48P, BRD8, CCDC6, ACTMAP, CORO1B, ARHGAP1, CKS2, CUL4A, LTAP1, DIAPH2, CBLL1, CLCN7, CHMP4A,
ASB6, APMAP, BTN2A3P, AGO2, CDC14B, DDX59, ARL1, AJUBA, CDR2L, CNOT1, CYBA, CDK5RAP2, ARF5, DDX60, DDX39B, AAGAB, CAMSAP2, VPS35L, CLN5, CENPC, ANAPC16, ATP5F1B, COPZ1, B9D1, DNAJB1,
COL1A2, CTSO, ANGPTL5, ARMH3, CAMKK2, ADAMTSL4, AP3S1, BACH2, ARFGEF2, C1QTNF6, CARD19, DERL2, BRF2, CYP20A1, CDCA4, CCDC12, DBF4, DCUN1D3, CRBN, CFLAR, ANKRD10, ANKRD33B, DCAF5, CCDC24, ARRDC1,
MIA2, CLEC16A, CNPPD1, CNN1, CCZ1B, BLOC1S4, CDC42, BCAT1, CHCHD4, CREBZF, C6orf120, CWC22, CFAP97D1, AFG3L2, CDH6, BCL9L, AP4M1, CDC6, CPPED1, ASTL, BNIP3, ALDH1L2, ATP6V1B2, AKAP7, DNAJB9,
AASDHPPT, BICD1, DGCR2, DCUN1D5, CEP68, ATF6, CCND2, BRAP, CPNE7, CFAP184, CCDC122, CAMKMT, CHM, ACO1, ACER2, ALDH1B1, CHMP3, AGAP1, COQ8A, DEK, CAPNS1, CATSPERD, CFAP68, C19orf53, ARMC5,
BCAS4, ABTB2, CYCS, CHP1, BMF, CD160, ADSL, BCAS3, AGA, BOC, APOLD1, CREG1, ABCF2, CDC42BPB, CFAP410, DESI1, CIAO1, CEP63, ATIC, BTN2A1, TRIR, FNDC11, DDA1, CEP70, DANCR,
PALM2AKAP2, CCPG1, DDX19B, CYB5B, CEMP1, WHRN, BRMS1, C4orf33, ERG28, AMN1, CRELD1, DDAH2, ACY1, BRPF3, CDC73, COL8A1, CCT6B, CEPT1, CSNK1G1, ANKAR, ART3, DENND3, C9orf50, CXCL2, CASC3,
CRADD, COL6A2, COMMD8, CLHC1, COA8, ATP6V0E1, DDX19A, ARHGAP18, ATP13A1, DEAF1, CHD4, CENPO, ATR, CCDC77, ARL2, AURKAIP1, CLPTM1L, CAB39, ADO, COX16, ATF7IP2, ABL2, CORO1C, BDP1, CORO7-PAM16,
ARCN1, CS, CXorf58, CBX3P2, ZNG1E, C2CD2L, CERS6, AP5Z1, C8orf44, C21orf91, CISD2, CSPP1, ATP5PB, CENPI, CBR4, CCDC42, BCL2L12, MYG1, CFAP97, ESS2, COQ2, DCTN5, ANP32A, CENPQ, CHMP2B,
DCUN1D2, ATP6V1C1, ATL2, BUD31, CDS2, ACSL3, AHI1, DHX9, DNA2, CNN2, CDC123, CHCHD7, COPE, CMSS1, ACADSB, C12orf43, CDC37L1, ATP5F1E, CRTC1, CHAF1B, ARHGAP22, TLE5, B3GAT3, BABAM2, ADAT3,
CD59, BAK1, AMFR, CHTOP, CEBPZ, ANKRD44, RIMOC1, CBLN3, CENPB, ADAMTS15, ALG13, C11orf58, AHCYL1, ADGRA3, CPQ, ALAS1, C11orf91, DDX41, CDR2, CLIP1, ACTN3, BRCA2, CBX4, BSG, CTNNBIP1,
CCNYL1, CRAMP1, BTBD6, ATXN2L, B2M, BLOC1S2, CPS1, ARMC10, ALCAM, BMPR2, AGK, CAHM, COX6B1

Set: POLR2A_IMR-90_hg19_1
